Organism: Xenopus tropicalis
Source: Gene Ontology annotations
Aspect: molecular function
Evidence codes: IBA biological aspect of ancestor; IEA electronic annotation

Genes annotated directly (1):
- becn1 (beclin 1, autophagy related): enables, IBA

Genes annotated directly: enables, IEA (5):
igf1r, insr, LOC101735259, insrr, irs1

Further genes annotated to more specific terms (2):
ptpn13 pik3ap1

GO term: phosphatidylinositol 3-kinase binding
Binding to a phosphatidylinositol 3-kinase, any enzyme that catalyzes the addition of a phosphate group to an inositol lipid at the 3' position of the inositol ring.
Identifier: GO:0043548
Synonyms: phosphoinositide 3-kinase binding; PI3K binding
Parent terms: is a protein binding
Child terms with annotated genes: phosphatidylinositol 3-kinase regulatory subunit binding (2)
